# GOMF_CIS_REGULATORY_REGION_SEQUENCE_SPECIFIC_DNA_BINDING

Organism: Mus musculus
Source: MSigDB 2026.2.Mm, GO molecular function

cis-regulatory region sequence-specific DNA binding

Members (1020):
Zfp764l1, Pax2, Hdx, Mta1, Dmrta1, Ddit3, Pou2f3, Foxq1, Neurod2, Glis2, Mycs, Zfp28, Skil, Bach2, Zfp213, Zfp12, Tet3, Carf, Sp7, Dmtf1, Cebpe, Meis3, Six5, Epas1, Tbx6,
Irf7, Xbp1, Prdm15, Zscan21, Foxl1, Pou1f1, Phox2a, Tfap2a, Zfp442, Dbp, Foxo4, Atoh1, Zfp386, Tbx1, Dmrt1, Hbp1, Phox2b, Gcm1, Zfp655, Zfhx3, Nfatc1, Fosl2, Myt1l, Scrt2, Msx1,
Tcf7, Ezh2, Dmrtb1, Pbx2, Hsf2, Mir208b, Eomes, Sp6, Npas2, Nr3c1, Meox2, Gm14399, Gata4, Hoxb5, Tfeb, Kdm6a, Crem, Sars1, En2, Sox2, Zfat, Dlx5, Klf16, Irf6, Zfp932,
Mxd1, Gm3604, Nkx2-2, Foxd4, Etv6, Zfp263, Zfp182, Atf6b, Elk1, Kdm6b, Zfp664, Ccar1, Zbtb7a, Zfp985, Jund, Pax4, Mafk, Trim24, Klf5, Irf1, Ahr, Cebpa, Sox30, Irx1, Ebf3,
Mef2d, Spi1, Mzf1, Smad9, Neurod4, Irx2, Creb5, Zfp993, 4930522L14Rik, Tgif2, Zkscan3, Nkx2-3, Obox2, Klf10, Fli1, Gm17655, Satb2, Hey1, Cdx2, Zfp54, E2f3, Lhx2, Rxra, Zbtb8a, Nfil3,
Foxl3, Sox10, Foxp3, Creb3l2, Rara, Vdr, Cdiptos, Zic4, Nrl, Zkscan14, Nr2e1, Mesp2, Pax8, Zfp57, Gata6, Foxl2, Hoxd13, Hoxb9, Litaf, Thap1, Per1, Tbx19, Bmal2, Maz, Twist1,
Zfp960, Elk4, Zfp942, Gm21411, Per2, Stat3, 5730507C01Rik, Zfp82, Rorc, Hoxd4, Fosb, Rbbp4, Zfp568, Pitx3, Stat5b, Nr1i2, Nfix, Foxk1, Chd2, Zfp354b, Yap1, Spic, Hdgf, Plag1, Nr5a2,
Tfcp2, Tardbp, Olig3, Msx2, Zfp775, Rex2, Tfcp2l1, Skor2, Etv1, Hoxa9, Zfp382, Klf6, Zfhx2, Elf1, Zfp239, Sry, Thap11, Obox8, Tcf12, Ikzf4, Gsx1, Zfp712, Sox8, Zfp507, Klf14,
Zfp345, Zfp998, Ascl2, Gli3, Skor1, Pou4f3, Zfp639, Hnf1a, Gmeb2, Zfp143, Zfp335, Atf1, Foxd3, Myog, Mitf, Nr1h2, Nr3c2, Gm14418, Foxe1, App, Prop1, Hsf1, Hdac6, Tbx10, Zfp516,
Ell, Zfp644, Zfp873, Nfat5, Zfp219, Bcl6, Atf3, Cdx1, Atf4, Mesp1, Foxo1, Tcf4, Hoxb1, Hoxa4, Gm14443, Sohlh2, Zfp683, Glis1, Blvra, Ebf4, Chd7, Pparg, Tef, Zfp14, Foxs1,
Msgn1, Rsl1, Nfe2l2, Esrrg, E2f2, Hoxb7, Ovol1, Klf9, Hoxd11, Nrip1, Creb3, Pax9, Smad3, Ebf1, Ncoa2, Gm15446, Zfp648, Ikzf1, Nfkbiz, Pdx1, Sox3, Zscan4f, Mxi1, Zbtb24, Zfp3,
Gm12258, Gfi1, Mycn, Grhl1, Zfp217, Zfp846, Bhlhe22, Gfi1b, Zfp704, Mkx, Usp3, Smyd3, Meis1, Tbx3, Zfp746, Isl2, Smad2, Gcm2, Ebf2, Wt1, Runx3, Zfp97, Pou4f2, Zfp281, Figla,
Nkx2-6, Sp4, Rreb1, Pou3f3, Prdm5, Isl1, Bdp1, Pbx3, Ovol2, Tbr1, Zbtb9, Zfp296, Hhex, Zbtb7b, Zfp628, Zfp988, Foxe3, Hmgb2, Irf4, Zfp647, Zfp984, Hdac2, Stat4, Ago1, Zfp616,
Zfp980, Otx2, Foxi1, Nr1i3, Rbpj, Hsf3, Jdp2, Pou2f1, Tcf21, Zfp1006, Zfp354c, Sox7, Hoxd3, Nr2f6, Sp9, Ptf1a, Gm14403, Hinfp, Zfp871, Cxxc1, Hoxc13, Atoh7, Creb3l1, Hif3a, Creb3l4,
Gm35315, Zfp92, Zfp612, Klf11, Otx1, Nkx3-2, Tfap2e, Scrt1, Egr1, Zfp141, Wbp2, Foxb2, Hnf4g, Nfatc4, Hoxb13, Hnf1b, Sox4, Zbtb12, Tcf15, Pgr, Cc2d1a, Tbx21, Ciart, Zfp410, Emx2,
Hdac1, Trp53, Zfp652, Pbx1, Thrap3, Nkx1-1, Mtor, Ikzf2, Zfp322a, Gli2, Zbtb1, Gata5, Foxo6, Batf2, Zfp433, Zfp110, Zfp358, Gm6871, Snai1, Ubp1, Rad23b, Zfp367, Nkx6-2, Thra, Pou3f1,
Lyl1, Six6, Rbpjl, Ctcf, Hes1, Irx6, Foxf2, Tcf3, Gtf3c2, E2f8, Cc2d1b, Zfp989, Zfp39, Spz1, Zfp668, Hoxc5, Hoxd1, Sox14, Prdm1, Zkscan6, Prrx2, Neurog2, Tbx18, Irx5, E2f7,
Tcfl5, Mtf1, Rorb, Evx1, Zfp575, Rfx2, Usf2, Gm7072, Mxd3, Fev, Ascl1, Rora, Gzf1, Grhl3, Gata3, Dach1, Gm2381, Fezf1, Nfe2l3, Nfib, Zkscan5, Zfp148, Zkscan2, Tfec, Zfp982,
Mybbp1a, Prdm4, Zbtb25, Tfap4, Rfx5, Rfx4, Zfp994, Hes5, Nsd1, Stat1, Arnt, Nr4a2, Tfdp1, Cry1, Klf1, Maf, Pou3f4, Hes3, Hmga1, Ets2, Foxj1, Egr3, Neurog1, Srebf2, Nkrf,
Zfp24, Zfp930, Zfp708, Dlx3, Foxp2, Foxa2, Ppard, Zbtb6, Bhlhe41, Zkscan16, Dlx4, Sp3, Thrb, Zfp1007, Prrx1, Maff, E2f4, Zfp850, Obox3, Irx3, Nkx3-1, Zfp384, Arx, Zfp160, Gm10778,
Zkscan7, Hivep2, Runx1, Klf4, Evx2, Zfp951, Zeb2, Klf15, Mybl1, Mafb, Rxrg, Zfp366, Tfap2c, Hoxa3, Zbtb7c, Zfp692, Sohlh1, Zgpat, Kcnip3, Zfp184, Zfp523, Six4, Spib, Klf3, Esrra,
Zfp867, Sub1, Pax3, Zic1, Myf5, Zfp524, Zfp981, Zfp354a, Tal1, Bhlha15, Tgif1, Hes7, Zfp809, Tead2, T, Hmga2, Zfp946, Muc1, Stat2, Rest, Satb1, Zik1, Nr5a1, Hsf4, Gm614,
Foxn4, Zscan4c, Zkscan1, Stk16, Zfp131, Tead1, Kcnh8, Zfp277, Nfkb2, Zfp334, Hoxa13, Neurod1, Atoh8, Klf8, Nr2e3, Patz1, Tbx20, Nr1h3, Trp73, Olig1, Suz12, Nr4a1, Ogg1, Zbtb11, Obox5,
Med1, Hsf5, Gm32687, Ski, Atf2, Platr25, Zfp408, Zbtb45, Sox9, Zscan4e, Egr2, Brf2, Hoxc10, Zfp280d, Cebpg, Nr2c2, Zfp637, Insm2, Nobox, Mecom, Zfp937, Zfp534, Ruvbl2, H2az1, Hand1,
Trp63, Pou5f1, Hoxa2, Zfp352, Fosl1, Ar, Elf4, Yy2, Zfp42, Nr2f2, Hoxc11, Sp1, Zfp747l1, Cdx4, Zbtb22, Tet1, Zfp976, Myf6, Pou5f2, Zfp202, Rfx7, Rarb, Pknox2, Nr4a3, Tbx5,
Zfp2, Nr1h5, Dhx9, Bcl6b, Zfp599, Ikzf3, Arnt2, Mef2c, Tcf7l1, Maf1, E4f1, Myc, Hnf4a, Hoxa10, Zbtb34, Zfp369, Nkx1-2, Sox11, Pou2f2, Zfp1010, Hivep1, Pitx1, Klf17, Atf6, Noto,
Nfyb, Rad21, Hoxc4, Hoxa6, Bhlhe23, Zeb1, Zfp992, Safb, Junb, Bsx, Gm7324, Zfp879, Hivep3, Rarg, Creb1, 2010315B03Rik, B020011L13Rik, Nfia, Mafa, Zfp740, Rxrb, Sp8, Hoxd9, Esr1, Uhrf1,
Hoxd10, Gtf2ird1, Zbtb14, Foxp4, Cux2, Nkx2-1, Gata2, Zkscan17, Ascl5, Hey2, Smad4, Six3, Lhx1, St18, Mybl2, Etv2, Gm5141, Cux1, E2f1, Stat6, Sox18, Nr1d1, Vax1, Nlrc5, Srf,
Prox1, Zfp493, Hif1a, Six1, Prox2, Irf2, Hnrnpk, Nr1d2, Hoxb2, Creb3l3, Smad5, Rfx3, Zfp758, Tcf7l2, Zbtb17, Msc, Helt, Bmal1, Dmrt3, Zfp990, Nrf1, Six2, Ets1, Obox6, Zfp212,
Dlx6, Hcfc1, Sox1, Snai2, Esrrb, Zfp276, Fubp1, Nfatc3, Srebf1, Obox7, Prdm11, Mef2a, Kdm1a, Zfp853, Hes2, Zfp551, Dhx36, Prdm16, Zfx, Rax, Pax5, Nkx2-9, Foxj2, Foxi2, Zfp583,
Meis2, Sall1, Sp5, Snai3, Clock, Zfp30, Pax6, Nkx2-5, Gata1, Ell2, Irf8, Zfp978, Ell3, Sox12, Hoxa5, Hnrnpu, Zfp1, Zscan12, Zfp711, Hoxa7, Zkscan4, Zfp977, Zfp426, Klf7, Zfp58,
Sp2, Nfatc2, Hdac4, Smarca4, Zfp688, Zfp13, Zic3, Etv4, Prmt5, Zfp983, Onecut2, Nfya, Nhlh1, Tal2, Zfp821, Olig2, Zscan10, Zfp472, Scx, Foxn2, Gsc2, Rfx8, Hoxc9, Pax7, Uty,
Foxd2, Zfhx4, Sox6, Cdk9, E2f6, Zfp764, Vax2, Pax1, Nfyc, Zfp236, Irf5, Zfp580, Zic5, Sox5, Nacc1, Dach2, Foxj3, Zfp707, Rfx6, E2f5, Zfp74, Grhl2, Irf9, Tead3, Ppara,
Elf3, Lef1, Irx4, Zfp536, Zfp282, Dlx2, Dmrta2, Nr1h4, Gli1, Klf2, Rbmx, Sox15, Cebpd, Zscan20, Duxf4, Zfp128, Foxc1, Foxc2, Foxo3, Zfp287, Nkx6-3, Klf12, Snapc4, Nr6a1, Sox13,
Jmjd8, Zfp689, Brf1, Mga, Myb, Hoxa11, Foxa1, Ddn, Myod1, Zbtb2, Zfp418, Repin1, Zbtb16, Cebpb, Mef2b, Obox1, Neurog3, Mypop, Zscan4b, Zbtb49, Zfp697, Runx2, Dlx1, Klf13, Npas4,
Atf7, Stat5a, Zfp950, Zfp979, Foxa3, Zfp715, Bcl11a, Mxd4, Nanog, Ctcfl, Snapc3, Esr2, Hoxb6, Mixl1, Hes6, Zfp563, Emx1, Hoxb4, Max, Meox1, Heyl, Preb, Hand2, Gabpa, Nacc2,
Zbtb20, Sox21, Zfp865, Zfp260, Top1, Hesx1, Mnt, Rbmxl1, Tead4, Bach1, Foxf1, Zscan4d, Onecut1, Calcoco1, Yy1, Zfp691, Rel, Med12, Foxb1, Zfp768, Pou4f1, Fos, Mynn, Nfe2, Zfp995,
Usf1, Ovol3, Tug1, Nhlh2, Pou6f1, Ep300, Nfe2l1, Smad1, Sirt1, Zbtb43, Zfp395, Hoxb3, Batf, Hoxc6, Pitx2, Zfp934, Relb, Bhlhe40, Tbx4, Zfp280c, Tbx22, Pou6f2, Tbx15, Zbtb32, Foxn3,
Zbtb33, Zic2, Onecut3, Nr2c1, Irf3, Zscan26, Rfx1, Erg, Dnmt3a, Rbl2, Batf3, Ikzf5, Foxd1, Ehf, Eef1d, Nfic, Insm1, BC024063, Zfp59, Myt1, Zfp820, Zfp750, Lrrfip1, Pknox1, Smc3,
Tbx2, Pbx4, En1, Tfe3, Nfkb1, Neurod6, Fezf2, Zfp513, Myef2, Pou3f2, Elk3, Rela, Jun, Duxf3, Dmrt2, Zscan2, Zfp362, Sox17, Nr2f1, Nkx2-4, Mafg, Tfap2b, Gsc, Nkx6-1, Zbtb4,
Hdac5, Glis3, Zfp607b, Crx, Hlf, Bcl11b, Mycl, Zfp1004, Zfp944, Egr4, Foxp1, Tiparp, Foxk2, Kdm2b, Zfp667, Zfp710, Mlxipl, Gmeb1, Wiz, Hoxa1

Exact source: GO:0000987
